Gene set: chlorambucil CTD 00005626
Species: Homo sapiens
Database: Enrichr library DSigDB
Set type: genes related to a drug: targets, kinase assay hits, perturbation signatures and literature links
Resource: http://tanlab.ucdenver.edu/DSigDB/DSigDBv1.0/

Genes (39):
STK33 SFN MYC NFKB1 GFER TNFRSF10A ABCC2 FAS H4C3 IL4 GSTP1 BAX BIRC2 CDA BIRC5 CASP3 H2AX NFE2L2 GSTM1 MDM2 CDKN1A DHFR KEAP1 ABCC1 TP53
FANCC ABCB1 BCL2 GSTA1 CDK1 TNFRSF10B RAD51 BAZ2B TDP1 GCLC BBC3 FANCG CASP8 GCLM
